Organism: Homo sapiens
Source: ChEA3 tissue library, colon
Content: genes co-expressed with the factor in samples of this tissue

Co-expressed genes (300):
ZNF467, VSIR, MBOAT7, ZDHHC18, ADGRE5, ARRB2, FMNL1, RIN3, ADAM8, FRAT1, NCF1B, LRCH4, SPI1, ATG16L2, RP4-669L17.8, MYO1F, FGR, MRTFA, OSCAR, GPSM3, RNF166, ARHGAP45, NCF2, NFAM1, MNDA,
FES, GLT1D1, MOB3A, ABTB1, SIGLEC5, PIK3CD, PLCB2, ITGAM, AGER, HCK, FUT7, SAP25, WAS, ICAM3, PSTPIP1, APBB1IP, HRH2, LPAR2, ARAP1, S1PR4, CORO7, FGD3, RASGRP4, RGS19, RGS14,
SELL, CYTH4, CORO1A, ARHGEF1, R3HDM4, HLA-E, LLNLF-173C4.1, STK10, ITGAX, NLRP1, NCF1C, SNN, XKR8, RP11-34P13.15, C19orf38, PREX1, CXCR1, ITGB2, RHOG, FPR1, ANKRD13D, SIPA1, ARHGAP9, ADGRG3, HLA-C,
C11orf21, THEMIS2, FAM157A, NOD2, ARHGAP30, LRRC25, LILRA1, NFE2, LILRB3, TMEM71, PPM1M, CDC42SE1, CMTM2, COTL1, CDKN2D, LLNLF-173C4.2, CLEC12A, BIN2, OLIG1, FOLR3, PIK3R5, JAML, HK3, PPP1R18, LILRA6,
P2RY13, TLR8, DPEP2, LILRB2, RASGRP2, GPR27, TNFRSF10C, RP11-206L10.2, VNN2, PLEKHO2, SHKBP1, YPEL3, CXCR2, SIGLEC9, ARHGAP25, TSC22D4, LRRK2, ARHGDIB, PILRA, FCGR3A, LINGO3, CSF3R, DENND4B, RP11-1094M14.8, TREML2,
SIRPB1, CSK, TMEM121B, HCLS1, CPPED1, ALOX5, LCP1, LST1, LSP1, PTPN6, RP11-229P13.27, CLEC4A, LILRA2, MMP25, TSPAN32, TLE3, RIPOR2, GLIPR2, CFP, ITGAL, LAPTM5, NME8, FLOT2, PRAM1, RGS18,
STX11, RNF44, SLC46A2, NCF1, MYO1G, SH2D3C, ARHGAP4, ALPL, SEMA4D, XPO6, TBC1D10C, PLPPR2, NADK, PRKD2, CX3CR1, OR52K3P, CCM2, KCNAB2, TNFRSF1B, RASAL3, VAV1, IQSEC1, FRAT2, GMFG, RGL2,
PRMT2IP, S100A9, FAM78A, ABCA7, EVI2B, DOK2, FCN1, FYB1, PACS1, SELPLG, C16orf54, RP11-321E2.5, CRTC2, TRAT1, SIRPB2, GIMAP1-GIMAP5, PTCRA, IRF5, RP4-576H24.2, SH2B2, TGFB1, CLEC12B, RAB37, CD37, LILRA5,
DEF6, NRGN, CD300LB, PARVG, NLRC4, AGAP2, TFEB, SLC25A37, CDH23, TRGC1, CD300A, RAB24, IL17RA, LYN, GCA, GZMM, FFAR2, CD300C, TRBV7-9, SH2D1B, NTNG2, LAT2, HLA-B, DGKZ, BCL6,
MAL, ADGRE3, PHOSPHO1, SLC11A1, SOFU1, TRAV8-1, LIMD2, SSH2, PBX2, KLRF1, CXorf65, DOK3, TYK2, EVI2A, GYPC, GIMAP4, HLA-A, CBFA2T3, EFHD2, RASSF2, SASH3, LTB, IPCEF1, ROPN1L, AKNA,
TREML1, CD53, ACRBP, SLC12A9, ZYX, TUBB1, NCF4, AC018755.18, ACAP1, NATD1, TRAV14DV4, AMPD2, TNFAIP2, PRKCB, GPR25, CCR3, TRAV8-4, C5AR1, GRK6, GIMAP7, ITGB7, EVL, TRDC, MLC1, AP5B1,
P2RY8, FCGR1BP, CRIP3, LTB4R, RASA3, RAC2, LCK, APOBEC3A, CSF2RB, GATA3, PCP2, TRBV4-1, CCND3, TBKBP1, FCMR, CD40LG, GATA1, LRRC4, GP9, CD48, ARMH1, RASSF5, TAGAP, NBEAL2, PTPRC

Transcription factor: RARA (retinoic acid receptor alpha)
